adenoiditis
Homo sapiens, Rat Genome Database disease ontology annotations

An upper respiratory tract disease which involves inflammation, pain, and swelling of the adenoid tissue due to the infection by bacteria and viruses. It occurs primarily in children and may be secondary to an allergy, infection of nose or throat and an obstruction of the eustachian tube. The infection has symptom pain, has symptom redness, has symptom swelling, and has symptom difficulty swallowing.

Identifier: DOID:0050145
Synonyms: chronic adenoiditis
Parent terms: is a upper respiratory tract disease
Evidence codes: IAGP association of genotype and phenotype

Genes annotated directly (1):
- NOTCH1 (notch receptor 1): IAGP from ClinVar PMID:25741868
